seborrheic dermatitis
Rattus norvegicus, Rat Genome Database disease ontology annotations

A dermatitis that is an inflammatory skin condition resulting in flaky, white to yellowish scales on oily areas such as the scalp or inside the ear, which is caused due to a combination of an over production of skin oil and irritation from a yeast Malassezia furfur. The symptoms include itching, skin lesions and scales, redness, plaques and hair loss.

Identifier: DOID:8741
Synonyms: Dermatitis Seborrheica; Seborrhea; Seborrheic Dermatitides; Seborrhoeic dermatitis; Seborrhoeic eczema; skin seborrheic
Parent terms: is a dermatitis; is a Eczematous Skin Diseases; is a Papulosquamous Skin Diseases; is a sebaceous gland disease
Child terms with annotated genes: Ichthyosis Hystrix, Curth Macklin Type (1)
Evidence codes: ISO sequence orthology

Genes annotated directly (10):
- Abcc9 (ATP binding cassette subfamily C member 9): ISO from ClinVar PMID:22608503
- Cat (catalase): ISO PMID:24001414
- Csnk2a1 (casein kinase 2 alpha 1): ISO from ClinVar
- Dock8 (dedicator of cytokinesis 8): ISO from ClinVar PMID:25741868
- Dync2i1 (dynein 2 intermediate chain 1): ISO from ClinVar PMID:25741868
- Nars2 (asparaginyl-tRNA synthetase 2, mitochondrial): ISO from ClinVar PMID:25741868
- Nexmif (neurite extension and migration factor): ISO from ClinVar PMID:25741868
- Sbds (Sbds, ribosome maturation factor): ISO from ClinVar PMID:12496757
- Tbck (TBC1 domain containing kinase): ISO from ClinVar PMID:25741868
- Tlr2 (toll-like receptor 2): treatment, ISO PMID:21566548

Further genes annotated to more specific terms (1):
Krt1
